Organism: Homo sapiens
Source: Enrichr library BioPlex 2017
Set type: proteins that physically interact with the named protein or belong to its complex
Resource: http://bioplex.hms.harvard.edu/

Genes (12):
ADGRE5, C3AR1, CHRNA9, CLEC2D, DPEP1, GPR21, LPAR1, POMK, RTN1, SLC39A4, SLC7A1, YIPF3

Gene list: TMEM120B
